Organism: Mus musculus
Source: Mouse Genome Informatics, Mammalian Phenotype annotations of single-gene genotypes

Genes whose perturbation gives this phenotype (3):
- Gata5 (GATA binding protein 5): Gata5<tm1.2Nemr>/Gata5<tm1.2Nemr> PMID:26617239
- Sgcd (sarcoglycan, delta (dystrophin-associated glycoprotein)): Sgcd<tm1Mcn>/Sgcd<tm1Mcn> PMID:10862711
- Cmya5 (cardiomyopathy associated 5): Cmya5<tm1Cap>/Cmya5<tm1Cap> PMID:34037836

Phenotype: perivascular fibrosis
invasion of fibrous connective tissue into the perivascular tissue, often resulting from inflammation or injury
Identifier: MP:0011749
Parent terms: is a abnormal blood vessel morphology
